# A band

Organism: Xenopus laevis
Source: Gene Ontology annotations
Aspect: cellular component
Evidence codes: IEA electronic annotation

The dark-staining region of a sarcomere, in which myosin thick filaments are present; the center is traversed by the paler H zone, which in turn contains the M line.

Genes annotated directly: located in, IEA (4):
- klhl40.L (kelch like family member 40 L homeolog)
- klhl40.S (kelch like family member 40 S homeolog)
- unc45b.L (unc-45 myosin chaperone B L homeolog)
- unc45b.S (unc-45 myosin chaperone B S homeolog)

Further genes annotated to more specific terms (8):
dst.L lmod2.L lmod2.S lmod3.L lmod3.S nbr1.L nbr1.S sptbn1.L

Identifier: GO:0031672
Synonyms: A disc; anisotropic disc; Q disc; transverse disc
Parent terms: is a cellular anatomical structure; part of sarcomere
Child terms with annotated genes: M band (7); H zone (1)
